GO term: rescue of stalled cytosolic ribosome
Species: Candida albicans SC5314
Database: Gene Ontology annotations
Description: A process of cytosolic translational elongation that takes place when a cytosolic ribosome has stalled during translation, and results in freeing the ribosome from the stalled translation complex.
Identifier: GO:0072344
Parent terms: is a cytoplasmic translational elongation; is a ribosome disassembly
Aspect: biological process
Evidence codes: IBA biological aspect of ancestor

Genes annotated directly: involved in, IBA (7):
- ASC1 (40S ribosomal protein RACK1)
- CAALFM_C207610CA (uncharacterized protein)
- CAALFM_C601350WA (E3 ubiquitin-protein ligase)
- CAALFM_C704260WA (ribosome dissociation factor GTPase)
- CAALFM_CR01820WA (uncharacterized protein)
- CAALFM_CR03330WA (uncharacterized protein)
- DOM34
